Organism: Arabidopsis thaliana
Source: Gene Ontology annotations
Aspect: biological process
Evidence codes: IMP mutant phenotype

Genes annotated directly (1):
- SPD1 (P-loop containing nucleoside triphosphate hydrolases superfamily protein): involved in, IMP PMID:21045120

GO term: reversible differentiation
A phenotypic switching process where a cell reversibly differentiates and dedifferentiates from one cell type into another.
Identifier: GO:0090677
Parent terms: is a phenotypic switching
